Gene set: 11920564-Table5b
Species: Homo sapiens
Database: Harmonizome dataset GeneSigDB Published Gene Signatures
Study: PMID:11920564
Link: http://genesigdb.org/genesigdb/signaturedetail.jsp?signatureId=11920564-Table5b
Set type: PubMedID
Association: gene-PubMedID associations by PubMedID of publication reporting gene signature
Measurement: association by data aggregation

Genes (25):
- ANXA2 (annexin A2)
- H3C12 (H3 clustered histone 12)
- CNN3 (calponin 3)
- CCND2 (cyclin D2)
- USP6NL (USP6 N-terminal like)
- CSF2RB (colony stimulating factor 2 receptor subunit beta)
- RGS20 (regulator of G protein signaling 20)
- IL10 (interleukin 10)
- RB1 (RB transcriptional corepressor 1)
- H2BC10 (H2B clustered histone 10)
- TUBB2B (tubulin beta 2B class IIb)
- EML2 (EMAP like 2)
- GSTT1 (glutathione S-transferase theta 1)
- MNDA (myeloid cell nuclear differentiation antigen)
- CHI3L2 (chitinase 3 like 2)
- IPCEF1 (interaction protein for cytohesin exchange factors 1)
- CKAP4 (cytoskeleton associated protein 4)
- BCL11A (BCL11 transcription factor A)
- TUBB2A (tubulin beta 2A class IIa)
- SELL (selectin L)
- DPYSL2 (dihydropyrimidinase like 2)
- GABBR1 (gamma-aminobutyric acid type B receptor subunit 1)
- H2BC11 (H2B clustered histone 11)
- ME1 (malic enzyme 1)
- H2AC19 (H2A clustered histone 19)
